Disease: acute myelomonocytic leukemia
Species: Mus musculus
Database: Rat Genome Database disease ontology annotations
Description: An acute myeloid leukemia that is characterized by the proliferation of both neutrophil and monocyte precursors.
Identifier: DOID:0081082
Synonyms: acute myeloid leukemia, M4; Acute Myelomonocytic Leukemias; Naegeli-Type Myeloid Leukemia
Parent terms: is a acute myeloid leukemia
Evidence codes: IMP mutant phenotype; ISO sequence orthology

Genes annotated directly (7):
- Arhgap26 (Rho GTPase activating protein 26): ISO PMID:10908648
- Cbfb (core binding factor beta): ISO from CTD PMID:10958941 | susceptibility, ISO PMID:8351518
- Cdkn2b (cyclin dependent kinase inhibitor 2B): IMP PMID:14681685
- Flt3 (FMS-like tyrosine kinase 3): treatment, ISO PMID:22187040
- Gmps (guanine monophosphate synthetase): ISO PMID:11110714
- Kmt2a (lysine (K)-specific methyltransferase 2A): ISO from CTD PMID:8282816
- Myh11 (myosin, heavy polypeptide 11, smooth muscle): ISO from CTD PMID:10958941
